cellular response to hormone stimulus (GO:0032870)
Danio rerio, FishEnrichr library GO Biological Process 2018

Set type: genes annotated to a Gene Ontology biological process

Genes (37):
- avpr1aa (arginine vasopressin receptor 1Aa)
- avpr1ab (arginine vasopressin receptor 1Ab)
- avpr2aa (arginine vasopressin receptor 2a, duplicate a)
- avpr2ab (arginine vasopressin receptor 2a, duplicate b)
- avpr2l (arginine vasopressin receptor 2, like)
- cckar (cholecystokinin A receptor)
- cyp11a1.1 (cytochrome P450 family 11 subfamily A member 1, tandem duplicate 1)
- cyp11a1.2 (cytochrome P450 family 11 subfamily A member 1, tandem duplicate 2)
- cyp11c1 (cytochrome P450, family 11, subfamily C, polypeptide 1)
- gnrhr1 (gonadotropin releasing hormone receptor 1)
- gnrhr2 (gonadotropin releasing hormone receptor 2)
- gnrhr4 (gonadotropin releasing hormone receptor 4)
- hamp (hepcidin antimicrobial peptide)
- jun (Jun proto-oncogene, AP-1 transcription factor subunit)
- junba (JunB proto-oncogene, AP-1 transcription factor subunit a)
- junbb (JunB proto-oncogene, AP-1 transcription factor subunit b)
- jund (JunD proto-oncogene, AP-1 transcription factor subunit)
- june (JunE proto-oncogene, AP-1 transcription factor subunit)
- keap1a (kelch like ECH associated protein 1a)
- keap1b (kelch like ECH associated protein 1b)
- LOC101884647 (galanin receptor type 1)
- ncoa1 (nuclear receptor coactivator 1)
- ncoa2 (nuclear receptor coactivator 2)
- ncoa3 (nuclear receptor coactivator 3)
- nfe2l2a (nfe2 like bZIP transcription factor 2a)
- npffr1l1 (neuropeptide FF receptor 1 like 1)
- npffr1l2 (neuropeptide FF receptor 1 like 2)
- npffr1l3 (neuropeptide FF receptor 1 like 3)
- npffr2a (neuropeptide FF receptor 2a)
- oxtra (oxytocin receptor a)
- oxtrb (oxytocin receptor b)
- ramp1 (receptor activity modifying protein 1)
- ramp2 (receptor (G protein-coupled) activity modifying protein 2)
- si:ch73-193i22
- si:dkey-178o16
- wt1a (WT1 transcription factor a)
- wt1b (WT1 transcription factor b)
